Organism: Drosophila melanogaster
Source: Alliance of Genome Resources disease annotations
Evidence codes: IEA electronic annotation

Associated genes (1):
- Pvr (PDGF- and VEGF-receptor related): marker via orthology, IEA based on KIT (Hsa)

Disease: oxyphilic adenoma
A usually benign glandular tumor composed of oxyphil cells, large cells with small irregular nuclei and dense acidophilic granules due to the presence of abundant MITOCHONDRIA. Oxyphil cells, also known as oncocytes, are found in oncocytomas of the kidney, salivary glands, and endocrine glands. In the thyroid gland, oxyphil cells are known as Hurthle cells and Askanazy cells.
Identifier: DOID:5389
Synonyms: follicular adenoma, oxyphilic cell; Huerthle cell tumor; Hurthle Cell Tumor; oncocytoma
Parent terms: is a endocrine organ benign neoplasm; is a adenoma
